# Nfix (nuclear factor I/X)

Organism: Mus musculus
Source: DoRothEA, low-confidence levels D and E
Confidence scale: A (highest, curated) to E (lowest, predicted from motifs or co-expression)

Confidence E, negative mode of regulation (1):
Cdkn1a

Confidence E, positive mode of regulation (1026):
Uqcc1, Serpinb9b, Tmem86a, Cbr3, Pcdhb11, Iqsec2, Kirrel1, Gtse1, Prickle2, Acsl6, Cyb5r3, Bcam, Brd3os, Col3a1, Cyp3a44, Calb1, Sync, Tmem185a, Plekhg3, Asic2, Ehd2, Ahnak2, Ccdc39, Gnao1, B3gnt9,
Chi3l1, Pdgfrl, Dcaf4, Lkaaear1, Bcl9l, Pdzrn3, Myh10, Crtap, Grb7, Ccdc187, Dkk3, Cep89, Robo1, Nrxn2, Exoc4, Septin7, Ski, Oxct2a, Fbxw18, Abcc3, Nkx2-2, Eif2ak2, Gnaz, Capn6, Adgre5,
Epb41l1, Gal3st4, Lama4, Selenos, Cse1l, Angptl2, Cxadr, Ptgfrn, Nqo1, Neurod2, Evc, H2-T13, Igflr1, Ccdc51, Asph, Pcyox1, Psma5, Cyp3a16, Insyn1, Ift52, Batf3, Sgk2, Mettl24, Pcdhgc3, Ddit4,
Hspg2, Hspb6, Klk10, Rcc2, Serpinb9, Gdf10, Gas7, H2-Q5, Icmt, Sptbn1, Fto, Jakmip3, Lrp8, Spon2, Zfp853, Rarg, Ltbp3, Ppp1r3f, Nav2, Oxct2b, Gper1, Cgref1, Gkn2, Fam168a, Erc1,
Cldn15, Pard3b, Epdr1, Hmcn1, Id2, Ttll11, Sall2, Atp6v0b, Plec, Rsu1, Gria3, Fzd2, Nlgn3, Mn1, Rundc3a, Cavin3, Mims2, Tmx2, Arr3, Fbxw20, Eid1, Rnf17, Kat2b, Apba1, S100a4,
Adgra2, Runx1, Ednra, Pls3, Chid1, Aspn, Pcdhb8, Lipa, Fzd1, Gls2, Il17d, Ybx2, Hnrnpul1, Zfp239, Alad, Svil, Tigit, Ccdc8, Nlrc3, Aldh1b1, Tbc1d5, Fbxw13, Gramd2a, Zfp185, Fam229a,
Glipr2, Pbxip1, Sh3bp2, Ube2i, Il18r1, Arhgap35, Dpy19l2, Timp2, Lasp1, Hspa8, Rab1b, Cd6, Gsc, Ndfip1, Ptpn2, Dag1, Gpr155, Niban1, Ube2d3, Gna11, Ces4a, Col5a1, Cuedc1, Ccdc172, Pnma1,
Pcdhga9, Stox2, Ccdc80, Dnmt1, Bcl9, Mfap4, Ampd2, Qdpr, Pacs1, Ccdc102a, Mta2, Fam181a, Prpf6, Riok3, Poglut3, Gpnmb, Hr, Supt5, Ttc28, Ahcyl2, Tmem9, Fbxw22, Fam131b, Ror1, Aadacl4,
Tmem237, Slc66a2, Arhgef1, Anks6, Cnga4, Fgd5, Parva, Wfs1, Kank4, Adipoq, Glg1, Comt, Col16a1, Pam, Bcr, Ep300, Spred1, Nxph3, Rtn4, Mfge8, Arhgap36, Mfap5, Mzf1, Fmod, Rcor2,
Sae1, Llgl1, Loxl1, Tnni2, Ano1, Fmnl1, Slit2, Ripk1, Prmt7, Camk1, Zdhhc1, Pidd1, Ifitm5, Extl3, Ankrd6, Ttc3, Prr12, Chmp3, Tssk2, Lamb2, Mpped1, Edrf1, Med29, Nkrf, Gprasp3,
Bcl2l12, Zswim9, Phlda3, Septin9, Sptan1, Tlk1, Tgfbrap1, Aff3, Fbxw14, Lynx1, D430019H16Rik, Cfd, Clstn1, Dennd2b, Foxo6, Man2b2, Copz2, Fhip2b, Runx2, Ssc5d, Cops7a, Erlin2, Klhl40, Fkbp7, Depdc5,
Nr3c2, Zfp467, Aplp2, Htra1, Bmpr1a, Cemip2, Pdlim7, Cgas, Pde4b, Sorbs1, Slc25a23, Twist2, Cx3cr1, Timp3, Lipc, Gas1, Slc16a2, Lrrn1, Tril, Plb1, Cav1, Tspan18, Zfp385b, Zfp112, Zfp362,
Fbxw24, Cpe, Fcer1a, F10, Hkdc1, Homez, Bcl2, Prkaca, Tnrc18, B3gat3, Afap1, Clip1, Tbc1d9b, Dynll2, Sgce, Sema3c, Mrc2, Pcdh7, Cd248, Arhgef10l, Itga11, Sfrp2, Tlr2, Nfic, Ptpru,
Pld3, Mllt10, Mapk8ip1, Tns1, Cbx6, Notum, Tnrc6c, Kcnj12, Boc, Synpo, Ankrd53, Klhl33, Ahnak, Myh11, Pgm5, Sp2, Septin8, Cgnl1, Itgbl1, Banp, Fam13c, Sparc, Wnt7a, Smg6, Efs,
Ctdspl, Thra, Baiap2l2, Jcad, Zfp827, Efemp2, Itgam, Notch2, Ss18l1, Ndrg2, Tpgs2, Tspan9, Cyth3, Lin52, Taf6, Plch1, Obsl1, Scara3, Cyp3a57, Haao, Hexim1, Il34, Rnf180, Septin5, Xxylt1,
Pisd, Lamp1, Olfml1, Rbfox2, Coq8b, Ndn, Lrrc38, Slc12a9, Lmod1, Crispld2, Rimbp3, Hsd3b7, Scn11a, Tuba8, Spr, Agpat1, Plbd2, Dhrs9, Syp, Strn, Hs3st5, Abca2, Man1c1, Wdr45b, Mrgpre,
Hypk, Eif3c, Crtc3, Fam149a, Plcd3, Rnf40, Pcdhb10, Mmel1, Igdcc4, Pigt, Fgd1, Ccdc59, Slc5a8, Ccnd1, Lmna, Tcf23, Col8a2, Cyp3a25, Pax5, Hlf, Eml1, Swt1, Taf10, Pum1, Wnk4,
Adamtsl3, Slitrk6, Nol4l, Inpp5a, Ndufa13, Mdk, Ppp1r12b, Cdon, Atp6v0e2, Pdzd2, Foxf2, 1700020L24Rik, Pmepa1, Atp2b4, Scrn1, 2310022B05Rik, Alk, Tmem119, Dctn1, Sigmar1, Slc1a7, Aldh3a1, Ddah2, Cbx4, Pofut1,
Ubap1, Serpinb9e, Sox15, Kirrel3, Rai2, Cst6, Npas1, Tgfb1, Ccdc178, Daam2, Mxra8, Itgb2, St6galnac3, Tnfrsf19, Zfyve21, Bst1, Slc52a3, Ptpra, Ddb2, Atxn7l2, Mamdc4, Flnb, Lsp1, Vat1, Ubac2,
Snx33, Tmem154, Prss35, Fbxl9, Unc5c, Zbtb4, Rrbp1, Slc9a1, Nhej1, Tnrc6a, Inpp5f, Lhx6, Pi16, Mael, Phka2, Gata6, Pdx1, Cpsf3, Arhgef37, Jarid2, Mylk, Rilpl2, Myadm, Kazald1, Ankrd34b,
Znhit2, Zmynd8, Ntm, Ntrk2, Plekha6, Tsr2, Amot, Bahd1, Scn2b, Tacc2, B4gat1, Kcnh2, Thsd4, Fgfr1, Sfpq, Cd63, Ogn, Fbxl7, Cyp3a41b, Ippk, Antxr1, Podxl2, Suco, Ldlrad4, Abhd14a,
Pcsk2, Olfml3, Crebbp, Tmem25, Dpysl3, Flnc, Fis1, Lgals3bp, Rpgr, Kctd20, Aadacl4fm4, Lrp1, L3mbtl1, Atp6v1b2, Dsel, CK137956, Arhgef6, Agap1, Rexo1, Gls, Ephx1, Sorbs3, Galnt11, Maff, Marveld1,
Serpinb9h, Wls, Tmem109, Tceal7, Zfp423, Cadm4, Tshz1, Crybb2, Dhx57, AAdacl4fm3, Zmiz1, Ppp2r5d, Lamc1, Flt1, Tinagl1, Rfx7, Fbxw21, Smim12, Gsn, Maged2, Fat1, Itgb5, Usp22, Fbxw28, Cbln4,
Myof, Ltbp2, Ahdc1, Pcdha4, Nipa1, Camk1d, Fmo5, Smarca2, Tspear, Galm, Fam180a, Kank2, Dusp4, Apaf1, Ar, Mettl25, Tsc2, Col6a1, Itsn1, Col6a2, Ankrd35, Limch1, Lrrn4cl, Fyco1, Pinx1,
Bst2, Ankfy1, Tecpr2, Neo1, Dbp, Ntmt2, Prss36, Sumf1, Chst14, Kmt2d, Slc35a3, Cyp3a11, Ext1, Mvb12b, Palm, Aadacl4fm5, Ccdc92, Fbn1, Aadacl4fm1, Cdk2ap1, Ednrb, Qprt, Erbb2, Man1a2, Cc2d2a,
Zbtb22, Erich4, Rnpepl1, Rpl36al, Atp1b2, Cyb5d2, Madd, Atrn, Exph5, Reep2, Fkbp9, Psmf1, Tnxb, Lnp1, Fam50b, Nudt16l1, Lrp5, C1qtnf3, Selenbp1, Il17c, Cap2, Apobec1, Dixdc1, Yjefn3, Slit3,
Tpo, Mamstr, Slc24a3, Klf1, Sypl1, Airim, Cd34, Pbx1, Fgf6, Foxred2, Tmem158, Etnk2, Pcdh18, Pole4, Slc20a2, Calm3, Fhod3, Arrb1, Slc23a3, Nek8, Med15, Dmtn, Chaf1a, Kmt2b, Tmem222,
Ano6, Bms1, Rnf4, Tcea3, Pnma8b, Atf6b, Piwil2, Nynrin, Fbxw15, Zfp618, Hcrtr1, Tor1aip2, Ssbp3, Ctf1, Ap2m1, Eln, 9130401M01Rik, Igfbp5, Spsb1, Bahcc1, Gsr, Ubtf, Cand2, Wif1, Nadk2,
Tmem35a, Neurog3, Nudcd3, Ccr4, Celsr2, Pnma8a, Ctso, Man2b1, Polk, Olfml2a, Mphosph10, Selenbp2, Actn4, Rtn3, Cyp3a13, Prkn, Ncs1, Mcm3ap, Hapln2, Zfhx4, Zfp64, Ints11, Hnrnpa0, Sptbn4, Sox7,
Ubald2, Cnp, Msrb3, Pcdhgb7, Bace1, Scnn1a, Mtcl2, Gli3, Stat1, Sgcd, Serpinb9d, Serpinb9f, Hps1, Wnt5a, Ecm1, Itga9, Spats2l, Usp27x, Susd2, Trp73, Clec18a, Capzb, Napsa, Map4, Slc7a1,
Tssk6, Prrt3, Gpm6a, Gamt, Rnf212b, Asap2, Ntn1, Sack1g, Pacsin3, Dnase1l3, Prelid1, Klhl2, Adra1b, Tcerg1l, Pcdhb6, Cyp7a1, Ncoa4, Dgki, Pomgnt2, Tppp3, Col4a6, Col18a1, Capn2, Tmem33, Zcchc24,
Ogfr, Sypl2, Serpinb9g, Megf6, Bcas3, Sec14l4, Dact3, Scara5, Igfbp7, Cyp3a59, Serpinb9c, Zfp790, Kpna6, Efna5, Robo2, Rilpl1, Sardh, Fap, Cpne2, Triobp, Pcdhb12, Ifngr1, Vsig10l, Bop1, Ltbp4,
Ttll1, Arhgef40, Snx21, Tef, Sstr3, Meox2, Irx6, Slc9d1, Iqsec1, Ldoc1, Arid1b, Pomp, Cd99l2, Lrp3, Il17rd, Nrm, Prkcb, Apcdd1, Krt16, Grhpr, Ilk, Golim4, Arpin, Arhgap1, Kif13a,
Scgb1c1, Irag1, Zbed3, Nkd1, Dnase2a, Bpifa3, Heph, Zfp521, Sgcb, Six5, Fbxl22, Tmcc2, Mpp3, Nfia, Zbtb47, Sephs1, Lmo7, Cenpv, Gramd1a, Ncor2, Marchf8, Map6, Oscp1, Slc44a2, Coprs,
Fbxo33, Smoc2, Slc6a4, Cntfr, Fbxw26, Mmp2, Mto1, Pcdhb15, Syndig1, Supt7l, Ipo13, Cxcl14, Cavin1, Crip1, Tmem38a, Ppp2r1b, Dock1, Sptlc2, Colgalt2, Ccn4, Dgcr2, Nup188, Rec8, Trappc9, Cys1,
Crispld1, 6430571L13Rik, Pcdha11, Fbxw25, Camk2g, Pcdhb4, Aire, Scn8a, Ank2, Tmem43, Aga, Cfap100, Sertad4, Syde1, Snx12, Plpp1, Sec14l1, Usp15, Acvr1, Cdhr5, Col6a3, Cxxc5, Vstm4, Podn, Zfp503,
Oprl1, Coro2b, Ergic1, Mrgprf, Cpne8, Smarca1, Plekha1, H2-Eb2, Nap1l3, Ndel1, Tmem186, Nptxr, Rptor, Fbxw19, Cav3, Col1a1, Nck2, Cmbl, Entpd2, Dph6, Vangl1, Gstm4, Epb41l2, C1qtnf2, Kctd1,
Taf1d, Cyp3a41a, Zfp703, Zdhhc15, Il4i1, C1qtnf7, Fbln5, Trmt44, Fbxl17, S100a6, Megf8, Pcsk9, Nxph1, Fam117a, Agmo, Aoc3, Brd3, Tubb5, Ky, Grik5, Fbxw16, Wnt2, Pmm2, Agpat5, Zfp780b,
Ark2c, Tmem47, Ints5, Dipk1a, Dcn, Kdm3b, Lpp, Sec22b, Ccn5, Mmp14, Fbln1, Fbxw27, Phgdh, Nudcd1, Matn2, Slc17a7, Mex3d, Cfap263, Aldh1l2, Dagla, Stxbp1, Ptger1, Rpa1, Dync1h1, Fbxl14,
Ago1, Cd276, Dbn1, Fam114a1, 2900026A02Rik, Fbln2, Wwox, Islr, Pipox, Cdk11b, Ap1b1, Add1, Zfp462, Gnai2, Gpr161, Cnfn, Slc30a2, Ankrd10, Zbtb12, Clu, Spon1, Sspn, A430005L14Rik, Pld6, Psap,
Armh4, Trpv3, Xpnpep1, Cpq, Rprd2, Rabggtb, Clcn4, Sema3b, Pip4k2a, Trh, Nfatc2ip, Fez1, Plekhg5, Ldb3, Pde4a, Lamb3, Cd81, Xcr1, Sfxn5, Zmynd11, Sod3, Mr1, Myh7b, Map1a, Clec3b,
Rtn2
